Charcot-Marie-Tooth disease type 2DD
Homo sapiens, Alliance of Genome Resources disease annotations

A Charcot-Marie-Tooth disease type 2 characterized by neuropathy mainly affecting the lower limbs that has material basis in heterozygous mutation in the ATP1A1 gene on chromosome 1p13.1.

Identifier: DOID:0111558
Synonyms: ATP1A1-related autosomal dominant Charcot-Marie-Tooth disease type 2; ATP1A1-related CMT2; Charcot-Marie-Tooth disease, axonal, type 2DD; Charcot-Marie-Tooth neuropathy, type 2DD; CMT2DD
Parent terms: is a Charcot-Marie-Tooth disease type 2; is a autosomal dominant disease
Evidence codes: IAGP association of genotype and phenotype; IEA electronic annotation

Associated genes (6):
- ATP12A (ATPase H+/K+ transporting non-gastric alpha2 subunit): implicated via orthology, IEA based on Atpα (Dme)
- ATP1A1 (ATPase Na+/K+ transporting subunit alpha 1): implicated via orthology, IEA based on Atpα (Dme) | implicated, IAGP
- ATP1A2 (ATPase Na+/K+ transporting subunit alpha 2): implicated via orthology, IEA based on Atpα (Dme)
- ATP1A3 (ATPase Na+/K+ transporting subunit alpha 3): implicated via orthology, IEA based on Atpα (Dme)
- ATP1A4 (ATPase Na+/K+ transporting subunit alpha 4): implicated via orthology, IEA based on Atpα (Dme)
- ATP4A (ATPase H+/K+ transporting subunit alpha): implicated via orthology, IEA based on Atpα (Dme)
